# WAY-344770

Organism: Homo sapiens
Source: Probes & Drugs

Targets (11):
- ALDH1A1 (aldehyde dehydrogenase 1 family member A1): biochemical pActivity 4.5
- CLK1 (CDC like kinase 1): biochemical pActivity 6.17
- DYRK1A (dual specificity tyrosine phosphorylation regulated kinase 1A): biochemical pActivity 5.01
- GAA (alpha glucosidase): biochemical pActivity 5.85
- HPGD (15-hydroxyprostaglandin dehydrogenase): biochemical pActivity 4.5
- HTT (huntingtin): biochemical pActivity 4.9
- KDM4E (lysine demethylase 4E): biochemical pActivity 4.5
- KMT2A (lysine methyltransferase 2A): biochemical pActivity 5.05
- LMNA (lamin A/C): biochemical pActivity 5.0
- MAPT (microtubule associated protein tau): biochemical pActivity 4.75
- MEN1 (menin 1): biochemical pActivity 5.05
